Factor: SIRT6 (sirtuin 6) (part 4 of 7)
Species: Homo sapiens
Database: GTRD 20.06
Method: at least one ChIP-seq meta-cluster of the factor in the promoter, -1000 to +100 bp from the transcription start site

Bound genes, continued:
TMEM221, ENSG00000232202, ENSG00000261130, THRB, POLR2F, ANK1, TCL1B, GABRB3, CDC123, MIR3131, ENSG00000256902, TENM3, MPV17L, CTSO, MAP2K4, JPH3, SNORA77B, RRAD, ZNF704, PAFAH1B2, DUOX2, AC108002.1, ENSG00000214347, CYCTP, NOVA1-DT,
LGI4, ENSG00000236710, PPFIA1, AC018761.2, ARB2A, SLC10A7, ARAF, TFAP2A, BAIAP2L2, CCDC59, RNA5SP34, PTK2B, SLCO4A1-AS1, STING1, AL354872.2, WDR88, DNAJC5, RNU6-826P, ACLY, CARD9, MTCL3, AKR1E2, ARFGAP2, CRYBG3, MRPS15,
ZBTB39, RBFA, AC016738.1, CNTFR-AS1, MRPL16, SH3BP2, MED19, HIF1A, MAP4K3-DT, MIR9-3HG, COQ6, AC022784.3, FRG1CP, PRR14, CHIC2, UTP6, C1QL1, ENSG00000233246, GALNT2, ZNF691, CISD2, LOC124904890, ENSG00000279433, OR52B3P, PIF1,
ARSA, KIAA1671, FLCN, AL137796.1, GLYR1, LRRC2, CRTC3, TPRKBP1, MICALL2, NFE2L1-DT, KCNH8, SH2D4A, AC008686.1, SCO2, GALM, NXT1, ADAMTS12, DSP-AS1, THAP12P3, PRR23A, MOV10, ENSG00000260892, IRX2, GSTO2, WDR55,
ARK2C, GDF11, ETV4, TMIE, MTMR9, RBP4, NDNF, LITATS1, OGA, ENSG00000241434, CDK5RAP3, PRPF18, HOMEZ, ENSG00000203706, SELENOV, LMBRD2, AL137784.2, GPHN, NRARP, SPAG9, ING3, GAB4, LOC105371430, RIN3, ENSG00000259493,
CFAP77, ENSG00000283528, FOXN4, CPZ, ENSG00000263963, MT-TI, NSMCE4A, UGDH-AS1, EPCAM, TUBB3, SPA17, GAS2, LTBP2, GYG1P1, DOHH, LINC01192, KCNAB2, BAZ2B, SOX21, LINC01140, GPR180, ENSG00000207922, NPY, RSU1, DHX34,
ENSG00000267228, RNF103, SLC16A7, BLVRA, HNF4G, TWF1, PTGR1, RNU5E-1, AC040934.1, ENSG00000235797, ENSG00000254860, RAB30, LOC100128093, AASS, ERVK3-1, ANKHD1-DT, RUFY1, ITGA7, STUB1, EPHX2, ZDHHC7, CIDECP1, MFSD8, YIPF4, ATP5F1B,
SLC46A2, GALNT18, PRKAB2, KCNC4, GIT1, GFM2, RPS20P17, MIR4466, ENSG00000274381, SLC3A2, ITPRIP, TSACC, AC017104.3, TMEM132A, AC016257.1, ENSG00000250770, REV1, AL132711.1, PPA2, ENSG00000258101, RBP7, SHCBP1L, SLC1A6, ENSG00000259707, MAPKAP1,
ENSG00000249249, ZNF841, STXBP2, AC025287.2, ATP9B, GTF3C2-AS2, RAPSN, PGRMC1, ENSG00000230322, NIPSNAP2, AMDHD1, OCIAD1-AS1, SNORD50B, AL807752.3, FAM229A, KTI12, NEMP2, RNF217-AS1, CDHR1, ENSG00000226268, MED8, PDE4A, NOC4L, ENSG00000242759, TNFRSF18,
E2F5, ENSG00000262304, PDF, FBXW11, RAVER1, RFX5-AS1, GALNT14, ARMC5, H2BC11, AC021087.4, STAT5A, PINX1, MAOB, TSPAN2, FAM99A, SLC1A1, POLR2B, DRC2, ENSG00000130703, ISLR2-AS1, TOR1B, ZNF606-AS1, SLAIN1, UBA3, ENSG00000226200,
ENSG00000273217, UBXN11, IKBKB-DT, MCF2L2, FAM221B, ENSG00000229539, ZFAND1, LINC01359, AL359915.1, ETV6, ACAD11, MIPOL1, GUSBP2, ENSG00000260669, ARF5, AL031733.2, TRAM2, ENSG00000177822, PROX1-AS1, EVI5L, LIN9, BLACE, EMSY-DT, SAMD10, PLXNB3,
MEI1, VSIR, CLN8, RN7SL371P, PDLIM7, CD99, MIR5787, ENSG00000269547, NAP1L1, ZBTB37, ENSG00000223822, GNAI1, AL136172.1, RN7SL229P, FGD4, TTPAL, RIN1, AL683813.1, AP1M1, SLC16A9, LINC00290, ENSG00000278982, RNU6-925P, C1QC, TMEM222,
MPPE1P2, SAT1, FERRY3, ENSG00000257622, RHBDF2, ZNF217, STARD9, ZNF641, SZRD1, ARSK, PHOSPHO2, APCDD1L-DT, CD8A, TLE5, AC026471.3, AP2M1, HSD11B1L, AL162497.1, ENSG00000261348, KCNS2, ENSG00000239809, DNAJB5, BNIP2, THAP7-AS1, SNTG2-AS1,
ZNF644, TMEM101, CACNA1D, RASGEF1C, KIF16B, GRIN3A, AP003119.1, TM6SF2, CDR2, LDLRAD3, ENSG00000239445, FBLN7, SLC22A3, SLC41A3, LAPTM5, CENPS-CORT, RHOT1, CRACD, ZNF329, ERGIC2, AC009041.1, TSEN34, AC097532.2, PLEKHM2, STK33,
AC006013.1, LANCL2, CAMSAP3, LOC100287243, PHF1, MAPDA, MIR1290, TP53BP2, GCAT, ENSG00000218313, AL512598.1, PNPO, ENSG00000229106, ZFP28-DT, AC009487.1, C19orf44, RASSF8-AS1, RPL19, ENSG00000230323, JPH1, MELK, IGF2-AS, ENSG00000267595, C14orf39, ENSG00000204685,
ATP5PB, SAXO2, KCTD19, TNFAIP1, IFFO1, ENSG00000271072, ZFYVE19, SERP1, RNF215, ENSG00000257052, AKAP8L, KRT8P12, ENSG00000248275, AC127002.2, KLLN, TZMP1, FAM120B, BMPR1B, TNFRSF1B, METTL6, ENSG00000268149, BDH1, TMED9, ZNF322, GLE1,
TSPAN31, MAPK3, ENSG00000230834, MTMR4, AC024610.2, NENF, ENSG00000260404, FRMD3, EVI5, BROX, AIMP1, AC091133.3, LINC03048, ENSG00000252850, AC100781.1, DHODH, ENSG00000233918, LAMTOR5-AS1, GGH, ELP2, DFFB, AL022322.1, ENSG00000273734, STIP1, AL158152.2,
STON1, WDR6, TEX19, ENSG00000270775, SNORA71C, SPMIP8, NODAL, MYLK, SLC25A34, FASTK, HSPA1A, RSRP1, ENSG00000231726, C3orf86P, IGLV3-12, SPO11, TMEM11-DT, RNU6-141P, ENSG00000249210, GLRX3, TRIM67, BEX1, IGLC6, YTHDC1, LRRC49,
DPH1, MIRLET7E, NIF3L1, B4GALT4, DDX49, PPM1G, ENSG00000250330, SMIM15, TEKT4, MIR512-2, PRR5-ARHGAP8, RBM15-AS1, ENSG00000184012, LIPT2, PEG3, NELL1, MBD2, KPNA4, SCRN2, LYPLA1, SLC67A2, NEXN, ENSG00000223653, ASB15, ENSG00000250238,
ENSG00000267001, CTSE, GET4, C1QL2, MIR6752, P4HA3, ID3, TIMM50, MIR1470, LRRC9, DCUN1D2, MAP3K20, RASGRP2, ENSG00000262481, RUNDC3A, POPDC1-AS1, AC010735.2, AC007292.2, ENSG00000250923, AL161937.1, AL355300.1, TARS3, PIGH, POLR2E, LOC389199,
AL031665.2, ENSG00000267376, ENSG00000259753, ENSG00000235354, ASB13, OSBPL11, AL451140.1, LINC00933, URGCP, CPNE8, ITGA6, STOML2, LAMC1, REEP3, LINC00958, GADD45B, CCDC188, NOC2L, AL023806.1, SH2D3C, ENSG00000226355, FTH1, DUS1L, UFC1, RNU6-798P,
KRT18P52, SNORA14A, ENSG00000283234, CYP2J2, PLA2G1B, CDK7, VWC2, ZHX1, POU2AF3, DYNLT4, KRT19, MYLIP, HIKESHI, ANGPTL2, ZNF260, TESMIN, CLEC4OP, RTN1, DIS3L2, STK26, PEX2, CHST3, IFRD1, AL663074.1, DCTN2,
KSR2, ABHD12B, ZFP36L1, IPO7, ISYNA1P1, RPS29P24, ENSG00000271365, KIF15, ENSG00000279487, TMEM164, ENSG00000251298, RABGGTA, ECHS1, FOXD1, RNASEH1-DT, IL31RA, AC124067.1, ELFN1-AS1, FOXK2, SMPD3, PPP1R27, TUBB8B, ENSG00000273046, NEK1, PAX5,
CEP112, CROCCP3, FAM86GP, BCL9L, MIR23A, MED16, TNNT3, LOC124900259, AKNA, WDR87BP, TXNDC15, SESN1, FSTL3, NPL, KATNAL2, MOGAT1, ENSG00000280890, ALDH3B1, COPG2, NOC2LP1, POLR2M, ARRB2, GFRA3, PHF23, NDUFB5P1,
CHKB-CPT1B, ATP2A3, SBDS, ITGA9, MEG3, FSD1, PRKCD, MAP7-AS1, HRAS, EXOC2, PEBP4-AS1, ENSG00000280168, PRMT2IP, PNPLA3, ORMDL1, MDGA2, MIR3936HG, HAND1, NOL3, ETS2, ANKRD24, AC079248.1, CDK6-AS1, TRAF1, IGHD6-25,
HEPH, PROC, PSCA, LINC01451, ROBO1, LURAP1, IFI6, CNRIP1, ENSG00000239408, HENMT1, A4GALT, MPIG6B, ENSG00000248531, EDC3, DHRS4L1, DUSP18, HMGB3P22, TMTC4, PDPR, CDK5RAP1, PROSER2-AS1, PKD1L2, SELPLG, ENSG00000260498, ENSG00000259864,
EPS15L1, ZNF343, ZFAND4, NMT2, CIMAP3, MRPL38, ZFP41, ENSG00000225779, LINC02210, SIX5, PA2G4, ENSG00000228175, TNIP2, ZNF200, MFSD2B, TCF4, ADAMTS18, AC008060.4, MAPRE3, DUOX1, UPB1, IFT74, CD163, URB2, SSU72,
SERPINB7, ENSG00000259060, MYO9A, PIGK, ZDHHC4, SLC6A2, H2AC20, AC010654.1, CELF5, NUDT3, LOC105371083, BCS1L, ENSG00000226987, IPO9-AS1, CCNO-DT, ZNF337, ABTB1, BLCAP, LRATD2, KMT2D, MYO1C, ZNF74, MIR212, LRRC47, CAGE1,
MIR4252, AC083880.1, DUOXA2, TEX2, RN7SL471P, PRR5, AK2, PLEKHD1, LACTB, NELFCD, FASTKD3, IARS2P1, RNY3P11, NLE1, CAV2, HBB, ZDHHC11, ANTXRL, C2orf15, ENSG00000262445, GHR, SCRT1, SGCB, PLBD1-AS1, SOX4,
SSH3, SBNO1-AS1, CACHD1, SMPD1, MIR4999, NUP50-DT, HSPBP1, LOXL2, SOCS6, ENSG00000225850, ZFAND5, TRAPPC6A, SNORA80C, RERG, CCDC85C, IFFO2, FAM20A, CDIPT, PREB, ZNF687-AS1, ENSG00000224309, ENSG00000245958, ENSG00000259970, SIX1, ITGB1,
FBXO45, EPM2AIP1, ENSG00000204894, RITA1, AL133499.1, FOS, CKS2, AC010325.2, RPL34P4, RFX7, HIPK1-AS1, SHISAL2B, AUNIP, PTGR3, RSPO1, LOC124904917, FBXL22, ENSG00000226977, EEIG1, AL022313.2, NDUFA10, POPDC3, PPT2, HAUS8, ITSN1,
IGLV4-3, SCHLAP1, RBM33-DT, EDC4, LAMC3, AL133346.1, SLTM, DHTKD1, SMG1, MLPH, VCL, MIR6853, ZNF397, CHROMR, SSB, NDRG1, AEBP2, KLHL13, ENSG00000269533, CNOT7, PPIE, ANGEL1, ENSG00000205312, ENSG00000255518, SACK1A,
ENSG00000278902, PRKAR1B, GLT8D2, SLC13A4, ENSG00000235438, XPNPEP3, LINC01398, HCN3, MIR4734, AL355483.1, NR3C1, RBM46, AP001496.2, TARBP1, LYNX1, BCL2, RAPGEF2, ZNF652, AC139149.1, CENPC, ITPKC, BABAM1, BCL7C, YWHAH, TAOK2,
AC092675.2, LOC100420247, MAP7D2, PHOX2A, DENND11, GABPB1, MIR6499, ENSG00000272884, ENSG00000224157, DKFZP434A062, CCNL2, ENSG00000258691, AL117332.1, TJP2, CLDN23, FIZ1, ETV3, SCFD1, SHC1, ITGA2B, ENSG00000250825, RPS2P29, RNU1-109P, PHYKPL, MAMLD1,
AC091180.3, GS1-279B7.1, GCK, SNRPA, ANKRD13C-DT, RCOR3, ATP2C2, WNT1, YPEL3-DT, PANK3, ENSG00000215464, MIR3927, ENSG00000279785, POFUT2, ENSG00000260661, CCDC125, SCARNA13, PPP1R12C, PEX39, ENSG00000236741, MTAP, USP16, CD9, MIR3190, STXBP5-AS1,
PRADX, AC012322.1, LINC00667, INTS9, ENSG00000270706, RNA5SP400, RPL37, PSORS1C1, TGOLN2, NANOS1, IQSEC1, ARHGEF7-AS2, ENSG00000267737, ENSG00000176124, HOXC13, TMEM119, ENSG00000219553, S100PBP, BCL11B, FFAR2, EXOSC1, LINC01291, MRPL9, PIEZO2, VIRMA,
WDR93, ENSG00000253438, ALG1L9P, MTDHP4, SLC22A5, RNF26, SMG7-AS1, SNHG17, ENSG00000250222, RPL24P3, SNRPD3, CKS1B, PLCD3, RBL2, CD2AP, NQO2, DCAF12, PTPN21, ADSS1, RAB24, SLC12A9-AS1, LINC02724, ENSG00000257954, ENSG00000258017, PHF7,
CSNK2A1, MIR3659HG, ZNF271P, ENSG00000219529, KIF2A, RGS2, DNAJC6, DLX4, ENSG00000279446, AC079354.2, AGO2, TMEM132E, ENSG00000201628, MLX, PTPN9, SLC41A3-AS1, DBNDD2, BCAS4, ASPH, YPEL1, CLK4, MAP4K1-AS1, AP5B1, MARCHF9, SLC25A45,
RFC4, CCDC12, ENSG00000217801, CYP11B2, BAZ2A, AGA, PPP2R1B, UPK2, LINC00863, ENSG00000279889, DLX2, GTF2E2, CDADC1, PRRC2A, LRRC78P, BPNT2, CDC6, ENSG00000279048, PPP2R5A, LINC02774, AC244517.11, TSR1, SCP2, ETNK1, ENSG00000231251,
EML6, SHCBP1, CYP26A1, ENSG00000243501, BORCS5, AC008735.4, ZC3HC1, KCNIP2, AC005779.2, PCDHA7, CXXC5-AS1, ENSG00000271888, APLP2, NPBWR2, RBM12, H1-2, FKBP1A, ENSG00000231296, OR5AO1P, GPC3, MUL1, TERB1, NUP93, PIK3C2B, OPRL1,
WHR1, PBX3, GALNT1, SHOX2, KLK13, MTDH, RTTN, PGLS, SCAND3, ADGRF5P1, TFIP11-DT, ENSG00000257155, MIR1244-2, TMEM120B, EYS, PTGDS, AC099567.1, ITFG2-AS1, CLTC, SHISA5, ENSG00000167774, ZSWIM7, MBTPS1, AC125611.3, AIFM3,
CELF4, HMGB1, LRCH3, PLPP2, SHOC1, GDF6, EDF1, FAM3A, FIBP, RHOT2, TCP11L1, HSDL1, GABPB2, GADD45GIP1, RAB11AP2, SH3GL1, ENSG00000225978, ENSG00000258527, MBLAC1, EWSAT1, APOLTP, HJURP, MOSMO, AKAP1, ST6GALNAC4,
UROD, ENSG00000232354, TSEN2, ENSG00000230068, RPSAP31, SNORD15A, AL021707.3, PSMC2P1, MST1R, AMZ2, KLK15, PXYLP1, RBFOX1, AC064801.1, FAM241B, CTSH, AC135050.3, HIF3A, TSHZ2, ENSG00000172799, WSB1, ENSG00000272562, PDCD2, VPS33A, ATG4A,
ZBED5, NRN1, ZNF251, DDERMMAL, KCNF1, NAV2, COX16, VPS37B, ENSG00000248101, NT5DC2, FBXL16, ZNF667-AS1, OR51M1, LRRC74B, DBX2, SH3RF3, AP002807.1, SLC35H1, ZKSCAN4, MIR4661, MGA, AC121338.2, DNAL4, CALCB, NCAPG2,
IGLVVII-41-1, AC114956.3, CEACAM19, RPL36, INSM1, NADSYN1, SRP68, ENSG00000174977, CAPN8, CMBL, PXN-AS1, LOC401442, ENSG00000269026, TMEM186, CARHSP1, FAM161B, ENSG00000225446, SFXN3, ERV3-1, DDAH1, SUCLG1, ENSG00000279539, LRRC37A6P, ZNF34, INSIG1-DT,
AL732292.2, BORCS7, C10orf95-AS1, HTR7P1, ZFP36, AC016586.1, FKBP5, S100A11, AC093677.2, ZGLP1, UBE2L6, UHRF2, ZDHHC21, ENSG00000253794, HCG18, XCL1, BLMH, ENSG00000259467, ANKRD18B, TAP1, ENSG00000171570, TATDN2, USP48, IFT27, SNAI3-AS1,
CLDN4, ZNF232, NBEAP4, RNU6ATAC27P, GNMT, RN7SL530P, LOC100967223, AFAP1, PPP1R9A, PARP12, IFT172, ANG, RN7SL414P, ENSG00000258111, ENSG00000145391, SCMH1, HCG22, TWIST1, DTWD2, SLC16A3, PFKFB2, RNU6-866P, SNORA21, IFT38, SLC19A1,
PDE3B, FARSA, FAM114A2, H3C11, INTS6, GDE1, OST4, MLH3, ENSG00000228340, SIRT2, CPNE2, PANK4, AIP, LIPT2-AS1, ARMC8, TMEM254, IRX1, MAHAC, ENSG00000201640, LOC122526780, TBX4, SYNE4, TPCN1, ENSG00000234695, MCMBP,
SLC22A17, HECTD4, MIR4632, TADA2A, EFCAB10, TENT4B, EI24, ENSG00000275361, SLC33A1, MKX, ENSG00000260565, EYA2, ABHD6, ENSG00000279339, B3GNT3, AIFM2, ZMAT4, CDH8, TJP3, ENSG00000233073, LOC105374328, AC010761.6, EIF2B5, ARHGAP27P1-BPTFP1-KPNA2P3, HPCAL4,
ZMYM4, RPL32, MRNIP-DT, TMC5-AS1, AL161669.1, MCM9, JAK1, DLK1, ARL13B, ENSG00000233937, GRWD1, P3H2-AS1, ENSG00000249786, GADL1, PUS7, EBLN3P, F12, CISD1, BICDL1, AGGF1, SPEN, ZFP3-DT, PSMD14, ZNF426, AC080013.5,
TMTC3, VMA21, SFXN5, RIF1, PTOV1, NRIP3, ENSG00000203709, TRAPPC2B, ZFR2, HSBP1, RNA5SP28, AJM1, BTN2A2, KCNJ15, RNVU1-17, KIF21A, VAX2, SYF2P2, FGF14, ODF2, EBF4, KLK7, Z98884.1, ENSG00000236677, EIF3B,
SLC40A1, SSH2, THBS3, GTSE1, AC100830.2, IBTK, MRPL57P8, ATP1A1-AS1, ENSG00000227543, ENSG00000253822, RCBTB2, CARS1, DOCK3, ENSG00000266149, PRADC1, DUS2, RHBDL1, CABP4, TNS1, ENSG00000226445, TOMM40P4, TTC9-DT, TMEM14B-DT, GSEC, PNP,
PIWIL3, AC018558.1, LINC01361, AC124319.2, TGFB1I1, SLC17A7, KPNA3, ZNF773, GAD1, MPND, ENSG00000272617, PIGP, TAF2, ENSG00000267036, TBC1D8-AS1, ENSG00000229093, SLC39A4, CKM, TSPAN18-AS1, EPS15, TMPPE, FRMD5, ENSG00000185168, FAM131C, ZKSCAN2,
CEACAM16, ENSG00000230626, PRRC1, RBM15, CFAP276, MYO15A, PICART1, C8G, MSMP, SLC16A13, C6orf47, SNHG10, PNLDC1, NPRL2, RHOBTB3, ENSG00000224616, LINC02529, ARHGDIG, AC025580.3, PALS1, ENSG00000237799, TXN, DEDD2, PRKCA, WWC2,
SLC26A7, AGPAT2, MAU2, LYRM2, DUSP19, MAPK7, P2RY6, SBK1, ENSG00000270889, ENSG00000257060, RPS2P8, CT70, RNU6-547P, HIVEP1, KIF5A, ARID4B, AC105020.1, TOX, RNU6-163P, SYNGR3, DMWD, TNFSF12-TNFSF13, GTPBP6, LOC101927993, B4GALNT4,
ENSG00000248867, LOC101928525, FNTA, ENSG00000223745, ZNF706, RN7SL372P, COL14A1, YIPF1, EPS8L3, RNU6-918P, JAKMIP2, NKTR, AL359397.1, GINS1, DPP3, NPC2, PIGQ, RHBDD1, AL513211.1, EFNA2, NTHL1, MFHAS1, MAN2A1, HFM1, PAX2,
ENSG00000215067, RN7SL265P, ENTPD6, IGLV5-45, ATG12, ENSG00000256632, ENSG00000232599, POLD4, GTF2H3, RAB3GAP1, AC010976.1, CD99L2, KLHL3, TFB2M, AC090358.1, CNOT2, ZNF41, CEP76, ENSG00000258971, NMRK2, PRKAA1, TSC22D1, FSCN1, GCSAML, ZC3H12C,
ENSG00000280607, RBBP7, AL021707.8, CSMD2, ENSG00000281348, ENSG00000275674, RNF34, DLG4, ENSG00000229068, ANKRD27, AC105137.2, TMEM243, GLP2R, ENSG00000244286, CEP164, ENSG00000248884, ITSN2, TRIM27, ENSG00000257341, ZSCAN25, SHH, EAF2, HOTAIR, IMP3, KLHDC2,
MAD1L1, CEP89, LRMDA, AFF1, MCM2, LOC102724637, NFKBIE, ENSG00000258539, STAM, YME1L1, GTF2IP12, POU4F2, ZPR1, MIR1229, FERMT1, NACC1, CALM1, ENSG00000245904, C19orf25, H2BC21, RRAS2, H2BP7, AC022201.2, ARHGEF3, ARHGAP4,
CLSPN-AS1, ENSG00000274547, AL139424.1, ROCK1, ZNF391, APEX1, ENSG00000278144, ZFAND2B, ELK4, PPP2R5C, ENSG00000176933, PHF6, ENSG00000255174, RUNDC1, ZSCAN21, ZNF607, RINT1, LIMK2P1, KIN, MIR4251, UBQLN1-AS1, MIR5188, TMC5, EIF3H, AC016556.1,
ENSG00000233825, ENSG00000238045, FAM50A, ZBTB11, ARNT, NUDT16, CHLSN, CASP8AP2, SLC35C1, PPOX, AL161669.3, TTC39A, QTRT1, ENSG00000270412, GAPDHS, P3H3, EMG1, LOC105371062, ANXA5, LINC02596, NDUFA2, SPN, MIR4258, NEUROG2, ZNF181,
ENSG00000240790, IRF6, DCAF16, TYMS, LGR6, ARHGAP27, ZNF8-ERVK3-1, DDX17, HES5, PLAGL1, CRYAB, LYSMD4, SIGLEC15, RXRG, PORCN, FBLN1, TM6SF1, AC005616.1, ENSG00000248127, HTR4, OSTM1, LINC02323, PRICKLE2-DT, RTL9, ENSG00000266648,
KANSL1, GPR137B, RPL26P28, AGPAT3, SSPN, ZNRF3, BNIP3, ENSG00000281501, DRD1, AL645608.2, ENSG00000271741, BCORL1, MEIS2, AP000350.5, FLII, TTC4, MIR6803, LOC105369885, USP7, LOC105372165, AP003096.1, MICB, SH3YL1, SLAMF7, STX18,
SHTN1, RBMS3-AS2, VIPAS39, MRPL36, RNA5SP493, PFDN5, SOX6, ENSG00000247699, BCL3, STK32A, SDCBPP1, AP001062.2, RWDD1, TRPT1, COL20A1, AL354892.1, SNORA24B, CDIN1, CALR, MTRFR, STK17B, ESS2, AL031848.2, MORN3, ENGASE,
ENSG00000238058, AC092468.1, RSRC2, CELF3, GNPAT, STK25, OTOP1P1, GID8, HSPD1, TWF2-DT, FLJ13224, SDAD1P1, GCAWKR, ZNF548, MIR5088, MTMR2, TXNRD2, ENSG00000267519, ABCA3, AOC3, ENSG00000269458, RN7SKP213, MIR4525, GRPEL2, COX7A1,
SLC1A4, NRG4, ENSG00000149557, ENSG00000254010, GOLGA7, LOC124905176, POU4F3, AC008403.3, SBF1, MIR4638, LINC02985, RNU6-1251P, TNKS2-DT, RNU4-62P, IER2, SUPT7L, HDHD5, ECT2, AC015819.2, JTB, PRKACB, ENSG00000271099, AC087388.1, GPBP1L1, INTS6L-AS1,
ENSG00000270728, TTLL9, SMARCD2, RNA5SP47, LRRC75A, SORL1, AIG1, ENSG00000268858, ITGB4, EVA1C, CASD1, STX5-DT, AC022154.1, ENSG00000253563, AP001453.1, MELTF-AS1, TNNI1, SRR, ENSG00000283189, AC064834.1, SLC45A1, MRPL55, ENSG00000223519, ENSG00000237021, CBX8,
DGCR6L, GREM1-AS1, ITPK1, AC097358.2, BEX3, EPOP, AP005432.2, RAB3D, ENPP7, ZNF585B, KIF7, ENSG00000239969, MAGIX, SIRPG, RNU5F-2P, DDA1, C1GALT1C1, KIAA1191, RMDN2, ENOX2, PACSIN2, RPS27A, XXYLT1, ELP4, RBM12B-DT,
AC103724.3, ENSG00000261471, SPAST, PRDM1, PRCC, RN7SKP169, RPS5P4, DDX3X, ZNF232-AS1, ENSG00000181222, GRHL2-DT, WDR36, ENSG00000242444, TSC22D1-AS1, ENSG00000258658, SNHG31, MIR4449, ENSG00000277269, RPL8, ENSG00000213904, TGS1, B3GAT1, ENSG00000227406, CPSF3, RING1,
ENTPD1-AS1, CATSPERT, ENSG00000279491, EIF2AK4, SH2D3A, MTA3, GCM2, CSRP2, RASA1, MPC1, FGD5-AS1, ANKEF1, CC2D1A, SYT9-AS1, EXOSC3, KAT2A, MBTD1, GOT1, RPF2, TTC33, ENSG00000218274, POLR2D, ARL14EPL, MRPL47, LTB4R,
ENSG00000228252, DCP2, NRXN3, POLI, ENSG00000253633, ENSG00000250900, PCDH19, SLC35A4, CHEK1, KLHDC3, JDP2, PRPH, PDE7A, CHST10, FZD8, MRI1, ANKRA2, DTX2, AC087276.1, PITPNA-AS1, FITM2, AC245041.2, DHRS4L2, PLEC, USP40,
MACROD2, BCL2L15, MEF2C-AS1, LINC01574, ZBTB3, PLEKHH2, TNNI3, POM121C, MGAT2, SOX8, CIAO1, GCGR, ENSG00000232298, CTU2, ENSG00000275400, PANK1, NSUN7, RCC2, CXCL1, TM9SF4, TSNAXIP1, ARHGEF33, PPP1R16B, CEP250, PPP1R15A,
LAT2, ZHX1-C8orf76, MTR, MCM3, TCTA, STYK1, LINC02078, AC022098.4, RAB11FIP5, ADAD2-AS1, KNOP1, MAN1A2, CA9, CHMP1AP1, PCBP3, TRNP1, STAP2, GSK3B-DT, PPP6C, ENSG00000224614, TNFAIP3, C11orf24, ENSG00000248538, PSMA1, DUSP1,
OSTC, NEFM, ACSBG2, MEF2C, MAN1A1, RPL31P55, NUFIP1, SH3BGRL3, ZSCAN1, RBM43, CCDC39-AS1, CAMK4, ENSG00000244036, FAM199X, RPS29, UQCRH, ZNF32, SNAPC3, DIO3OS, KARS1, HINFP, SMIM22, MAK16, EDDM13, ENSG00000229167,
SLC25A6, SEPTIN7P9, CREB3L2, SH2D7, PRKD3-DT, MOCOS, LRP10, TUFM, MIR301B, WNK2, AC008760.2, LASP1, AC128709.1, TRMT1, RAB43, AC018680.1, IGLV3-9, AC091212.1, AL645941.1, DHDDS, SNORD33, NGEF, IRAK4, ARRDC3-AS1, CD46,
GTF3C6, ENSG00000254854, CYKILR, GLRX5, GUSB, SIGMAR1, CYP2G1P, CNOT1, ARHGEF10L, ENSG00000269352, SREK1, MIR4634, AC015912.3, JUP, RPS15AP20, TNIK, RETREG2, SPAG4, YBX3, ENSG00000100101, SETD5, ENSG00000225880, MIR1278, AC020658.2, ABHD11,
TDRD10, SLC22A23, KDSR-DT, LOC102724684, TACC2, GPR139, RASSF8, ITGB8-AS1, TMEM106A, ENSG00000272647, NAP1L3, PPIP5K2, AC139491.3, EPC2, AC104662.2, BEST1, ADPRH, LDB1, RAB30-DT, SNORD84, RAI14, SSC4D, AC025766.1, FAM50B, PGAP3,
ZNF888, ZBTB1, NOTCH4, DRAM2, MRS2, CNDP2, AC009133.2, ENSG00000261071, LOC105372969, AC093458.1, RNU7-67P, POLE, CASKIN2, AC083843.2, UBE2V1, GGT5, ENSG00000232699, SLC2A1, GPR3, MIR6804, PRDM6-AS1, CTCFL, AC109322.1, TBX20, JARID2-AS1,
QKI, TBC1D16, MATN3, ENSG00000279114, NUDT19P6, ENSG00000269755, AC134312.3, ENSG00000272081, B4GALT6, NEK8, RNU6-1013P, PANX1, ENSG00000122043, C1QTNF9B, AC119403.1, NDUFS1, CCNA1, CFAP100, AURKBP1, C1orf174, MAL, ILF3, PCBP1-AS1, AC145285.6, ENSG00000237901,
NKAPD1, DPM1, COA1, NPPB, NHLRC1, IFT20, HSPB7, LRRC37B, MT-TS2, ENSG00000197536, NLRC3, MON1B, AC073957.2, ENSG00000259346, KMT2B, TBL3, SBK2, YEATS2, RASSF7, NDUFAF6, TTC41P, DCXR-DT, GSTCD, HMGB2, SNX22,
SMC5, ENSG00000203497, EDRF1, TFB1M, SAP30BP, RNF213-AS1, MIR648, RPS15P7, DNAI4, LCIIAR, ONECUT2, THRA, XIST, SETBP1, HEXA-AS1, CFAP100-DT, ZNF8, SEC62, MRM3P2, ZNF511, SRMS, SMG9, PEX11G, SRSF12, HILPDA-AS1,
RAB31, GP1BB, AC090791.1, SKP2, LIX1L-AS1, KRT16P6, UFD1-AS1, LMTK1, GPR157, AL358473.1, ELMO3, MRPL15, ENSG00000264545, TRGV7, ANGEL2, ZNF598, VPS36, KLHDC7B-DT, VPS37A, ENSG00000272663, S100A2, MROH6, PLD3, DEGS1, ENSG00000282988,
GNPTG, IDH1-AS1, ENSG00000258754, ZNF177, CBX4, SEMA7A, CDK16, CEP290, BPIFB9P, BBS2, AC011445.1, COL26A1, CNTN1, STRAP, RN7SL76P, PTPRH, COL6A4P1, KCTD8, PLEKHA8, MARCHF10, PTF1A, AL592431.2, ENSG00000280331, SUPV3L1, MYL12B,
TFPI2, AC104187.1, FLYWCH1-AS1, ENSG00000255369, IL1R2, PAPOLB, SLC25A25, TCF7L2, ENSG00000226486, CAVIN3, ENSG00000272269, DDI2, ITGA9-AS1, GATC, TYW3, ERO1B, POLR3F, CFAP206, AC011461.1, CIB4, FAAP24, CA8, SELENOS, LHPP, MSANTD3,
ARMC6, SPATA1, ENSG00000279908, TRIM36, ISCA2, SNRPA1-DT, ENSG00000267157, E2F2, FBXO28, MYADML, LOC105374971, EOLA1, VAMP8, TMEM170B, P2RX4, STAMBP, DUT-AS1, TMSB4XP4, ENSG00000259215, SLC30A4, AKAP8, FABP1, KCNH4, MIR4310, VTI1A,
CIRSR, G6PC3, CCDC34, AL136181.1, DYM, USP34, MIR5008, OXNAD1, CASK, PFN4, ARPC5L, STK38, TPGS2, GTPBP4, IRAK1, ENSG00000215418, FOXQ1, NIN, CDKN1B, MINAR1, NUTF2, LINC02982, MYMK, FDFT1, PRR3,
RPSAP33, AC103876.1, MIF4GD-DT, TMEM132C, TCAM1P, SMPD4P1, NUP85, TMEM210, HOXA1, ENSG00000274922, ATP5MJ, ZNF383, KBTBD4, FLT3LG, SCRIB, SCHIP1, GOT2, SVIP, ZSCAN30, HEXA, KCNAB1, ENSG00000216621, ZNF675, LGALSL, ENSG00000233008,
DENND4C, DDX42, SLC35B4, RGL4, MMD, PTGER1, RPS18, CD164L2, ATP11B, MT-ND6, ENSG00000256825, HES2, MINDY2-DT, ENSG00000279638, ZNF227, MYL4, AL357833.1, ENSG00000223734, AC109460.1, SLC51A, CPOX, GPR153, LINC00454, TM2D3, LY75,
EFNA4, DNAJB13, ENTREP2, AC025171.4, ZNF321P, AC006547.3, AC093591.2, CYP4F8, TECTB, DCTN6, ENSG00000111850, ENSG00000248444, AC010997.2, NPTXR, ZBTB46, MIDEAS-AS1, BUD23, LOC124903031, CUL4A, IFT70B, ENSG00000141979, PHKG1, MIR8078, BTD, BBS10,
SYNJ1, IMPDH1, TRPC3, IFI27L1, ENSG00000224129, ZNF250, ETNK2, RAB36, ABHD14B, ZFAND6, CHPT1, UFSP2, MATN1, CHRNB4, PI4KB, AL121759.2, AC053503.5, NGLY1, TUBB6, MCOLN1, ADCY2, SLC27A6, AC087239.1, MIR100HG, AGK-DT,
CFAP58-DT, DIXDC1, GGN, RPL27, KCNA2, ENSG00000223635, TMEM47, TFG, PHACTR2, NAPA, CTB-30L5.1, ENSG00000184303, PGD, RPL13AP14, SLC35G1, TPM4, G2E3-AS1, AMIGO1, PRAMEF18, ACBD7, ENSG00000279063, ZNF561, CAPN5, ENSG00000218980, GABARAP,
RNU6-1080P, B2M, GALR1, AC002472.1, AC013731.1, ZNF296, ADAMTSL5, CBLB, ATP13A4, COMMD3-BMI1, ENSG00000279212, ENSG00000253618, AC112219.1, KCNK4-CATSPERZ, TAT-AS1, WDR43, MTPN, ENSG00000226085, ZNF514, ENSG00000230914, PPP6R3, DNAJC27-AS1, RNPEPL1, SNX21, RUNDC3B,
ATOH8, HYAL1, UNC119, ENSG00000231920, AP2A2, ANKS3, TXNL1, AC002558.3, TINCR, ENSG00000148362, TH, ENSG00000260806, CCDC88C-DT, GLTP, CDCA8, DIP2B, SEC22C, INTS12, SUPT4H1, PTDSS1, AL645608.4, NDOR1, ERGIC1, HIC1, KCP,
NT5C, CNOT9, RBM38, PRSS23, PVR, AC020656.1, ENSG00000279455, MIR6735, DUSP5, SRC, NHP2, ATAD3A, GON7, CARD19, ATP6V1E2, RICTOR, AC110716.1, ACSF3, INPP5K, MYO1F, ENSG00000257489, ZDHHC20P1, DHX58, C10orf67, QTMAN,
CIAPIN1, PRR4, PTPN1, ABCF2, SPIDR, CABP2, AC005523.1, AHCY, DDX25, ENSG00000166530, ZNF587B, SERGEF, CCDC61, FBXO36, ERI2, L2HGDH, NPPA-AS1, PNKD, PITPNB, AC012574.1, ME2, ITGB5, PCYT2, LOC115308161, POMGNT2,
PLD4, TOM1L2, STAT2, ENSG00000253445, FSTL4, AC128687.2, LINC03146, ENSG00000279227, ENSG00000267662, ENSG00000204121, UBTD1, P2RX1, AC034223.1, AC120114.2, ENSG00000269473, TOP1, ENSG00000260342, AL031600.3, DOCK9, DMXL1, NDUFAF7, PACRGL, RPL22, TRMT2A, GOLGA7B,
EFEMP1, NUDT1, AP001469.3, PRSS27, THADA, PSMB3, LRRC27, METTL1, PLK1, LRRC14, ENSG00000228259, CTDSP1, ENSG00000276784, TRPM6, SKP1, GOLGA4, GDF5, OCIAD2, TRIM68, RAB11FIP2, SRRM2, CLPX, ENSG00000256030, FRG2C, AC091987.1,
SLC44A4, LARP7P1, FAM222B, TRIM35, EPHA1, CSMD1, MLLT1, ENSG00000234350, MIR6880, USP12, MIR6090, PRR15L, B3GNT4, AGK, DENR, KRT15, RASSF5, IPO5, STRBP, LOC442497, ARPP21, PRPS2, COQ8B, GREM1, ZNF620,
WEE1, AL121944.1, THOC7, TMEM145, R3HDM4, ENSG00000226933, CXCL3, CATSPERE, TIAM1-AS1, HMGN2, ENSG00000254427, FAM107B, RN7SL274P, INCENP, MIR34AHG, PIGZ, ZBTB25, GAL3ST4, DDX27, HMGN1, MIR4481, ENSG00000230521, TGM2, UBE2V2P4, ENSG00000258311,
MED17, FARP1, ZNF394, H2AC6, CLIC3, SYPL1P2, ENSG00000254502, GFRA2, LOC101929609, LINC02482, ZNF513, AF131216.4, H2BC8, PDCD2L, STX4, TMEM218, MSH5-SAPCD1, C2, MILIP, GLYATL1-AS1, LRRC71, ENSG00000279805, NCKAP1, HNRNPL, POFUT4,
CR2, SIPA1L3, ENSG00000250400, ZFYVE21, ARNT2-DT, AC026401.2, ADIPOR1, ZNF483, CLEC16A, NELFA, RN7SL352P, C5orf63, FIP1L1, NMB, PEX19, FGF4, C22orf39, MRPL13, SLC4A3, PRRT1B, ZFAND2A-DT, SNAP23, NRBP1, ENSG00000232350, DLL3,
GALNT10, AC015802.4, TRIP10, FAM227B, GAB1, BLZF1, IRF2, AC007405.3, TRMT10C, TMEM95, PIAS1, AC005944.1, USP37, ENSG00000229299, AL033543.1, ENSG00000227382, TFGP1, TPCN2, ENSG00000198211, ODC1, TSPAN6, MATN1-AS1, SIL1, PAQR3, AA06,
UBE2L3, MOB3A, TTC6, GOLGB1, MPC2, CSAD, GLOD4, TSPAN12, PRKCH, AC012358.3, ENSG00000158169, RNF157-AS1, SDHB, SRSF9, TTC36-AS1, PPL, NFATC4, RPL17P37, ENSG00000225813, STEAP2-AS1, ZNF318, MICU3, COL1A1, UBE2Q2P1, CFAP210,
INHA, TFCP2L1, ENSG00000268729, CCDC8, COL9A3, SLC38A5, CWH43, ENSG00000259475, OR14K1, HSPA2-AS1, DARS1-AS1, CYSRT1, ENSG00000250654, GBX1, ENSG00000267905, SEC1P, PAEP, MIR199A1, SALL2, C12orf75, MIR150, GSTM4, ENSG00000223897, ISCA1, DGCR8
